Organism: Homo sapiens
Source: TFLink, small- and large-scale evidence

Targets (1981):
AAAS, AARS2, ABAT, ABCA3, ABCC10, ABCC3, ABCD3, ABCG2, ABHD12, ABHD13, ABHD14A, ABHD14A-ACY1, ABHD14B, ABHD2, ABL2, ACACA, ACAP3, ACBD6, ACD, ACER2, ACOT7, ACOX2, ACOX3, ACP2, ACP6,
ACSS1, ACSS2, ACTR1A, ACTR1B, ACTR2, ACVR1B, ADAM11, ADAM9, ADAMTSL5, ADAP2, ADGRA2, ADGRB2, ADORA2A, ADRA1A, ADRM1, AFAP1L1, AFDN, AFF1, AGO3, AGPAT4, AHCYL1, AIFM1, AIG1, AIMP2, AK4,
AKAP10, AKAP11, AKIRIN2, ALDH16A1, ALDH1A2, ALDH5A1, ALDOA, ALG1, ALG10, ALG1L1P, ALG3, ALKBH6, ALKBH7, ALS2, AMD1, AMPD3, AMPH, ANAPC5, ANKHD1, ANKHD1-EIF4EBP3, ANKMY1, ANKRD13A, ANKRD18B, ANKRD31, ANKRD36,
ANKRD42, ANKRD6, ANKS1A, ANKS1B, ANO8, ANTXR2, ANXA11, ANXA2, AOAH, AP1G2, AP3B2, AP3M2, AP3S1, AP3S2, AP5M1, APAF1, APH1B, APOLD1, ARB2A, ARF6, ARFGAP3, ARFGEF2, ARHGAP1, ARHGAP24, ARHGAP45,
ARHGAP5, ARHGEF12, ARHGEF25, ARID1A, ARID1B, ARID2, ARID5B, ARL14EP, ARL3, ARL6IP6, ARMC1, ARMC8, ARMCX5, ARNT, ARRB1, ASAH1, ASB6, ASB7, ASCC1, ASH1L, ASH2L, ASPHD2, ATAD2, ATAD3A, ATAT1,
ATF5, ATF6, ATG12, ATG2A, ATN1, ATOSB, ATP1A3, ATP1B1, ATP2B4, ATP6AP1, ATP6V0A1, ATP6V0A2, ATP8B3, ATXN2, AURKA, AVL9, AXIN2, AZIN1, B3GNT3, B4GALNT3, B4GALT7, B4GAT1, B9D1, BABAM1, BACE1,
BACH1, BAG4, BAIAP3, BANF1, BARD1, BAZ2A, BBX, BCAS3, BCL2L12, BCL2L2, BCL7A, BCL9, BCR, BDKRB2, BEGAIN, BEND6, BEX1, BHLHE23, BIN1, BIVM, BLOC1S1, BLTP2, BMP1, BMS1, BORCS8,
BRCA1, BRCC3, BRD4, BRF2, BRI3, BRIX1, BRPF1, BRSK2, BRWD1, BTBD19, BTG1, BZW1, C10orf67, C12orf76, C14orf93, C15orf61, C16orf46, C17orf58, C17orf75, C19orf47, C1orf52, C1orf53, C1R, C2CD5, C2orf92,
C3orf52, C4orf36, C6orf58, C6orf62, C8orf76, C9orf78, CAB39L, CABCOCO1, CABIN1, CABLES2, CACNA1H, CACNB3, CACNB4, CACNG8, CACUL1, CACYBP, CADM4, CAGE1, CALM1, CALM2, CALM3, CAMK2B, CAMK2N1, CAMKK1, CAPN1,
CAPNS1, CAPRIN2, CAPS, CARD19, CARD8, CARINH, CARS2, CASTOR3P, CASZ1, CBFA2T2, CBR3, CBX2, CBX4, CBX6, CC2D1B, CCAR2, CCBE1, CCDC106, CCDC107, CCDC122, CCDC124, CCDC136, CCDC171, CCDC174, CCDC184,
CCDC33, CCDC47, CCDC57, CCDC77, CCDC8, CCDC9, CCL27, CCL4, CCN1, CCNC, CCNE1, CCNG2, CCNI, CCNJL, CCR10, CCSAP, CCSER2, CCT2, CD2AP, CD47, CDC14A, CDC16, CDC25C, CDC42EP1, CDC42EP4,
CDC42SE1, CDIP1, CDK1, CDK16, CDK19, CDK20, CDK5RAP1, CDK5RAP3, CDK7, CDK9, CDKL5, CDKN2A, CDKN2C, CDO1, CEACAM7, CEBPG, CELF1, CELF3, CELF4, CELF6, CELSR2, CENPU, CEP112, CEP162, CEP57,
CEPT1, CFAP410, CFL2, CGGBP1, CHD1L, CHD9, CHMP6, CHP1, CHRNB4, CHST11, CIMIP5, CIP2A, CISD3, CISH, CITED1, CITED2, CKAP5, CLASP2, CLCN6, CLIC4, CLK2, CLN8, CLOCK, CLPTM1, CLTB,
CLTCL1, CLUH, CLYBL, CMC4, CMTR2, CNIH3, CNNM4, CNOT6, CNTLN, CNTNAP1, COIL, COL1A1, COL20A1, COL7A1, COLEC12, COMMD4, COMTD1, COPS7B, COQ10A, COQ3, COQ4, CORO1A, CORO1C, COX16, COX20,
CPD, CPM, CPSF3, CPSF6, CPT2, CRAT, CRELD1, CRIPAK, CROT, CRTAP, CRYBG2, CRYM, CSHL1, CSK, CSNK1D, CSPG4, CSTF1, CSTF2T, CSTPP1, CTDP1, CTDSP1, CTNNB1, CTSB, CTSC, CUEDC1,
CUL2, CUL3, CUL4A, CUL5, CUL7, CUL9, CYBRD1, CYP1A1, CYP20A1, CYP46A1, CYRIB, CYTH1, CZIB, DACH1, DACT1, DAGLB, DAZAP1, DCAF7, DCAKD, DCK, DCP1A, DCPH1, DCUN1D2, DCXR, DDIT4,
DDX21, DDX31, DDX39A, DDX42, DDX46, DDX47, DDX55, DEDD2, DEGS2, DELE1, DENND4A, DEPDC1B, DERL1, DESI1, DEXI, DGAT1, DGCR8, DHCR24, DHODH, DHRS12, DHX34, DIP2C, DISC1, DIXDC1, DLEU1,
DLG1, DLG3, DLST, DMAP1, DMPK, DMTN, DNAAF19, DNAAF5, DNAH2, DNAJB1, DNAJB12, DNAJC12, DNAJC18, DNAJC2, DNAJC25, DNAJC25-GNG10, DNAJC3, DNAJC5, DNAJC6, DNM1L, DNM3, DNMBP, DOC2A, DOCK4, DOCK7,
DPH5, DPP9, DPY19L1, DPYSL2, DRAM2, DRG2, DTWD1, DUSP7, DYM, DYNC1I2, DYNLT2B, DYRK1B, DZIP3, EBF1, ECE2, ECH1, EDEM1, EEF1A1, EEF1AKMT4, EEF1AKMT4-ECE2, EFCAB14, EFCAB7, EFEMP2, EFNB3, EFTUD2,
EGLN2, EI24, EIF1AD, EIF2B4, EIF2D, EIF3H, EIF4A1, EIF4A3, EIF4EBP1, ELAVL2, ELK4, ELL, ELOVL1, ELOVL6, ELOVL7, ELP3, EMB, EMC3, EML2, EN2, ENDOG, ENKUR, ENO1, ENO3, ENO4,
ENPP3, ENTPD7, EPC1, EPHA2, EPHB4, EPHX1, EPN1, EPS8, ERAL1, ERAP1, ERBB3, ERCC5, ERGIC1, ERI3, ERICH1, ERICH6, ERLIN2, ERRFI1, ESD, ESR2, ETHE1, ETV2, ETV4, ETV5, ETV6,
EVL, EXD1, EXD3, EXOC3L4, EXOC5, EXOC6B, EXOC7, EXOC8, EXOG, EXOSC3, EXOSC9, EZH1, F2RL1, FAAP20, FAM133B, FAM13B, FAM174B, FAM174C, FAM177A1, FAM184A, FAM187A, FAM193B, FAM20B, FAM222B, FAM227B,
FAM234A, FAM234B, FAM53C, FAM76B, FAM78B, FAM89B, FAN1, FANCE, FANCI, FAS, FAXDC2, FBLIM1, FBN2, FBRS, FBXL14, FBXL20, FBXO34, FBXO44, FCHSD2, FDFT1, FEM1C, FGD6, FGF1, FGF11, FGF9,
FGFR4, FGFRL1, FHAD1, FHIP2B, FHOD1, FILIP1, FIZ1, FJX1, FKBP3, FLNA, FLOT2, FLT3LG, FNDC3A, FNIP1, FOSL1, FOSL2, FOXJ3, FOXN1, FOXQ1, FRAT1, FRAT2, FRMD4B, FSTL3, FTCD, FUNDC1,
FUZ, FXR2, FXYD7, FYN, FZD2, FZD6, FZD9, G2E3, GABARAP, GABBR1, GADD45B, GALNT14, GALNT5, GAMT, GANC, GAPDH, GATA3, GCC1, GCDH, GCHFR, GCNT2, GDF5, GDF9, GFM1, GFRA1,
GFRA2, GGA1, GGA3, GGCT, GGN, GGNBP2, GHDC, GINM1, GIPC1, GJC1, GLI3, GLO1, GLRX5, GLUD1, GLUD2, GLYATL1, GMEB1, GMEB2, GMPPA, GNAL, GNAS, GNB2, GNGT1, GNL1, GNL3,
GOLGA3, GOLGA4, GOLGA7, GOLIM4, GOLPH3, GOSR1, GPAM, GPC2, GPC6, GPM6B, GPR158, GPR85, GPS1, GPS2, GPSM1, GPX1, GRHL3, GRIN1, GRK5, GSN, GSPT1, GSTA4, GSTCD, GSTO2, GSTZ1,
GTF2A1, GTF2B, GTF2F2, GTF2H1, GTF3C1, GTF3C2, GTF3C5, GTPBP2, GTPBP3, GUCD1, GUK1, GULP1, H3-3A, H4C1, HAGHL, HARS1, HARS2, HAS2, HAUS5, HBP1, HCFC1, HCN4, HDAC1, HDAC2, HDAC5,
HDHD5, HEBP1, HECTD2, HEMK1, HERPUD1, HERPUD2, HES2, HES4, HEXA, HEXIM1, HEY2, HGSNAT, HHAT, HIBADH, HIC1, HIF1AN, HINT3, HIP1, HIPK3, HIVEP3, HLA-DQA1, HLTF, HMG20B, HMGXB3, HMOX1,
HNRNPF, HNRNPL, HNRNPU, HNRNPUL1, HOOK1, HOOK2, HOXA13, HOXB3, HOXC5, HOXD13, HOXD3, HOXD8, HPS5, HRK, HROB, HSD11B1L, HSP90AB1, HSPA12A, HSPA4L, HSPBAP1, HUS1, HYAL2, HYAL3, IDI1, IER5,
IFFO2, IFRD1, IFRD2, IFT25, IFT38, IFT56, IFT81, IGF1R, IGHMBP2, IGKV1OR2-108, IGSF3, IKBIP, IKBKB, IKZF3, IL12A, IL17RC, IL18R1, IL20RA, IL4I1, ILF3, INCA1, ING1, ING2, INHA, INIP,
INO80B, INO80B-WBP1, INPP5A, INTS1, INTS11, INTS12, INTS5, INTS6, IPO11, IQCN, IQUB, IRAK4, IRF2BPL, IRF3, IRF5, IRF9, ISG15, ISLR2, ISYNA1, ITGA2B, ITGA3, ITGA6, ITGA7, ITGB1BP1, ITGB3BP,
ITIH4, ITPRIP, IZUMO4, JADE1, JAK2, JKAMP, JMJD8, JOSD1, KAT14, KAT6A, KAT6B, KATNBL1, KATNIP, KAZALD1, KBTBD4, KCNA1, KCNB1, KCNC1, KCND1, KCNIP2, KCNJ5, KCNK1, KCNK5, KCNQ4, KCP,
KCTD14, KCTD15, KCTD2, KCTD21, KCTD3, KCTD5, KDELR2, KDM1A, KDM3A, KDM4C, KDM5A, KGD4, KHSRP, KIAA0319L, KIAA1671, KICS2, KIF16B, KIF18B, KIF1C, KIF2A, KLF2, KLF7, KLHDC2, KLHDC8B, KLHDC9,
KLHL14, KLHL24, KLHL27, KLHL32, KLK10, KMT2B, KMT2C, KNL1, KPNB1, KRABD3, KRABD5, KRAS, KRR1, KRT17, KRT18, KRT8, KXD1, L3HYPDH, LACC1, LACTB, LACTB2, LAMP1, LAMTOR2, LARP1, LBHD1,
LBX2, LCOR, LEPR, LEPROT, LGALS1, LGI4, LHX3, LHX9, LIG1, LIG4, LIMD1, LIN9, LINGO1, LINS1, LMBR1, LMBR1L, LMCD1, LMF1, LMNA, LMNB1, LMO2, LMOD1, LNPEP, LNPK, LONRF1,
LOXL1, LRFN3, LRIG1, LRIG2, LRP11, LRP3, LRRC42, LRRC49, LRRC59, LRRC8B, LRWD1, LSG1, LSM1, LSM2, LSM5, LUC7L3, LURAP1, LYAR, MACF1, MACROD1, MADD, MAEA, MAF1, MAFB, MAFK,
MAGI1, MAN2C1, MAP1S, MAP2K2, MAP2K3, MAP3K12, MAP3K13, MAP3K7, MAPKAPK2, MAPKAPK3, MARCHF4, MARCHF8, MARF1, MARK1, MARVELD2, MAST1, MAT2B, MBLAC2, MCC, MCEE, MCFD2, MCM3AP, MCM5, MCM8, MCMBP,
MCOLN1, MCTS1, MDM4, MECR, MED13, MED23, MED25, MED26, MED30, MED9, MEF2B, MEF2D, MEGF10, MEIS1, MEIS2, MEN1, MESD, METAP2, METTL9, MFAP1, MFAP4, MFSD11, MFSD12, MGAT1, MGMT,
MIB2, MICAL2, MICAL3, MICB, MICOS13, MICU3, MIDN, MIEN1, MIR9-1HG, MITD1, MKRN1, MLEC, MLLT10, MLPH, MLXIP, MNT, MNX1, MOB3A, MON1A, MORN4, MPHOSPH10, MPP2, MPZL1, MROH6, MRPL1,
MRPL14, MRPL16, MRPL21, MRPL28, MRPL30, MRPL44, MRPL48, MRPL58, MRPS15, MRPS2, MRPS31, MRPS35, MRTFA, MSL1, MSL2, MSRB2, MT1F, MTA1, MTCL3, MTCP1, MTERF4, MTF2, MTFR1L, MTG2, MTHFD1L,
MTHFD2L, MTHFR, MXD3, MXI1, MYCL, MYD88, MYL12B, MYL6, MYL6B, MYO15B, MYO18A, MYO1B, MYO3A, MYO9A, MZT2A, N4BP2, NAA30, NAA80, NAAA, NADK, NAGPA, NAP1L4, NAPA, NAPG, NATD1,
NAV2, NAXE, NBDY, NBEA, NBPF12, NBPF19, NCAM1, NCAPD3, NCKAP5L, NCKIPSD, NCOA3, NCOA4, NCOA7, NCOR2, NCSTN, NDE1, NDUFA13, NDUFAF1, NDUFB3, NDUFC1, NDUFS3, NDUFS8, NDUFV1, NECAP2, NECTIN3,
NEK4, NEK7, NELFE, NEU3, NEXN, NFE2L2, NFKBIA, NFS1, NHERF1, NIBAN2, NICN1, NIN, NIPBL, NKX2-5, NME1, NME2, NME3, NMT1, NOC2L, NOG, NOL12, NOL4L, NOP16, NOSIP, NOTCH2NLA,
NOXA1, NPAS3, NPR1, NPTX1, NR1H2, NR1H3, NR2C2, NR2F1, NR2F6, NR3C2, NR4A1, NRBF2, NRBP1, NREP, NRXN2, NSD3, NSL1, NSRP1, NTAQ1, NTF3, NUCKS1, NUCLEOLIN, NUDT18, NUDT19, NUDT8,
NUF2, NUMA1, NUP155, NUP37, NUP43, NUP62, NUS1, NXN, OAZ2, OBSL1, OCC1, ODAD1, ODC1, ODF2, OGT, OLA1, OLIG1, OPRL1, OSGIN1, OSMR, OXCT1, OXGR1, P2RX7, P3H3, P4HTM,
PABPC1L, PAFAH1B1, PAFAH2, PAG1, PALLD, PALM2AKAP2, PAN3, PAPOLA, PAQR4, PARD3B, PARD6A, PARL, PARN, PARP10, PARP6, PARPBP, PAWR, PAX2, PAX6, PAXBP1, PAXX, PBRM1, PBX1, PBX3, PCBD1,
PCBP4, PCDH7, PCED1B, PCGF2, PCID2, PCK2, PCLAF, PCMT1, PCMTD2, PCSK4, PDE12, PDE2A, PDE4A, PDE4C, PDE7A, PDE8A, PDGFB, PDHB, PDIA3, PDLIM7, PDXK, PEBP4, PEPD, PER1, PEX11A,
PEX39, PEX5, PFDN4, PFDN5, PFKFB4, PFKM, PFKP, PFN1, PGD, PHB1, PHF20, PHF21A, PHIP, PHKA1, PHKA2, PHLDA3, PHLDB1, PI4KA, PIAS4, PIDD1, PIERCE1, PIGL, PIGM, PIGQ, PIK3R3,
PIP4K2B, PIP5K1A, PIR, PISD, PITPNA, PITPNC1, PITX1, PKM, PKNOX1, PLBD2, PLCB4, PLCXD1, PLD6, PLEKHG4, PLEKHG7, PLEKHM1, PLK3, PLXNB2, PMM2, PMS2, PNCK, PNKP, PNP, PNPLA6, PNRC1,
POC5, PODXL, POGLUT1, POGLUT3, POLD1, POLD2, POLDIP2, POLR2B, POLR3B, POLR3F, POLR3G, POLR3K, POMT2, POU3F1, PPARG, PPCDC, PPM1D, PPM1N, PPP1R14A, PPP1R16A, PPP1R1A, PPP1R42, PPP2R1B, PPP2R5B, PPP2R5E,
PPP3CB, PPP3CC, PPP5D1P, PPT1, PRDX1, PRDX2, PRKAR1A, PRKCD, PRKCE, PRKCI, PRKCQ, PRKD2, PRKG1, PRMT5, PRPF40A, PRR14, PRR3, PRR5L, PRRC2A, PRRC2B, PRRG2, PRSS16, PRSS23, PSAPL1, PSEN2,
PSMC2, PSME3IP1, PSTK, PTCH1, PTCH2, PTER, PTGER4, PTK6, PTK7, PTMA, PTOV1, PTPA, PTPN1, PTPN21, PTPN4, PTPRF, PTPRG, PTPRS, PTPRU, PTPRZ1, PTTG1IP, PURB, PURG, PUS7L, PUSL1,
PWWP3A, PXN, QRICH1, R3HCC1, R3HDM2, RAB11A, RAB11B, RAB11FIP1, RAB23, RAB26, RAB2B, RAB37, RAB3IL1, RAB4A, RABEP2, RABGGTA, RAC1, RAC3, RACGAP1, RAD1, RAD23B, RAD51B, RAD52, RANBP1, RANBP9,
RAP1GAP, RARA, RASAL2, RASGEF1B, RASSF8, RAVER2, RB1, RBAK, RBAK-RBAKDN, RBBP5, RBBP7, RBCK1, RBFOX2, RBM15B, RBM27, RBM28, RBM3, RBM8A, RBP7, RBPMS, RCAN1, RCAN3, RCN1, RCOR1, REEP4,
REEP6, RESF1, REST, REV3L, REXO4, RFC1, RFT1, RFTN1, RFX1, RFXANK, RGMB, RGS10, RGS19, RGS20, RGS3, RGS5, RGS9, RHBDD1, RHOBTB2, RHOF, RHOJ, RIC8A, RILP, RILPL2, RIT1,
RMC1, RMDN3, RMND1, RMP64, RNASEH2B, RNF14, RNF150, RNF225, RNF227, RNF43, RNF44, RNF6, ROBO1, ROMO1, RPA2, RPH3AL, RPL23A, RPL26L1, RPL27, RPL3, RPL31, RPL36, RPL5, RPLP2, RPP40,
RPS12, RPS14, RPS17, RPS26, RPS6KA1, RPTOR, RRAS, RRM1, RRP15, RSPH3, RSPRY1, RTEL1, RTL6, RTL8B, RTN2, RTTN, RUBCNL, RUVBL1, RUVBL2, RWDD3, RWDD4, S100A11, S100A2, S100PBP, SACM1L,
SAMD11, SAR1B, SATB2, SAYSD1, SBDS, SBK1, SCAMP1, SCAMP2, SCARB1, SCNN1A, SCRIB, SCRN3, SDF2, SDK2, SEC13, SEC14L1, SEC22B, SEC22C, SEC23IP, SEC24D, SEC31A, SECTM1, SEH1L, SELENOH, SELENOW,
SEMA6A, SEMA6C, SEMA6D, SENP1, SENP2, SENP3, SENP8, SEPHS1, SEPTIN8, SEPTIN9, SERGEF, SERPINB6, SERPINE1, SERTAD3, SERTM1, SETD1A, SETD5, SETDB2, SF1, SF3A2, SF3A3, SFN, SFXN5, SGK3, SGMS1,
SH2B3, SH3BGR, SH3BGRL3, SH3BP1, SH3GLB1, SH3RF2, SHARPIN, SHKBP1, SHLD2, SIAH1, SIDT2, SIGIRR, SIK3, SIM1, SIN3A, SIPA1L1, SIRT1, SIRT4, SKIC2, SLAIN2, SLBP, SLC10A7, SLC16A1, SLC16A11, SLC16A6,
SLC25A1, SLC25A28, SLC25A37, SLC25A51, SLC27A6, SLC29A2, SLC2A8, SLC35B1, SLC35E2A, SLC35E2B, SLC36A1, SLC39A11, SLC39A3, SLC39A7, SLC43A2, SLC44A1, SLC49A4, SLC6A1, SLC6A8, SLC7A1, SLC7A7, SLC8A2, SLC9A1, SLC9A7, SLC9D1,
SLCO4A1, SLCO5A1, SLFNL1, SLIT3, SLX9, SMAD2, SMAP2, SMARCD2, SMG5, SMG7, SMIM12, SMIM13, SMOX, SMS, SMTNL2, SNAP29, SNAP47, SNAPC2, SNAPIN, SNED1, SNRNP25, SNRNP35, SNRNP70, SNRPD3, SNUPN,
SNX11, SNX13, SNX15, SNX17, SNX2, SOCS1, SOCS2, SOX5, SOX8, SP3, SPAG5, SPAG7, SPAG8, SPAG9, SPATA13, SPECC1, SPECC1L, SPHK1, SPINT2, SPOUT1, SPRED1, SPRED2, SPRED3, SPRTN, SPRY2,
SPRYD4, SPTBN4, SPTBN5, SRCIN1, SREBF2, SREK1, SRSF2, SS18, SS18L2, SSBP4, SSTR5, STAG3, STARD10, STAT3, STAT5A, STEAP1, STK10, STK35, STK38L, STKLD1, STMN1, STMN3, STOML1, STON2, STRA6,
STRN3, STT3A, STUB1, STUM, STX16, STX16-NPEPL1, STX18, STX1B, STX6, STXBP1, SUDS3, SUMF1, SUN2, SUPT5H, SUPT6H, SURF4, SVIL, SVOP, SYNCRIP, SYNDIG1, SYNGR2, SYNGR4, SYNPO, SYT5, SYTL3,
SYVN1, SZRD1, TAB2, TAF11, TAF5L, TAFA2, TAFAZZIN, TALDO1, TAOK1, TARBP2, TARS1, TARS2, TASOR, TASP1, TATDN3, TBC1D19, TBC1D4, TBC1D5, TBC1D9, TBCD, TBKBP1, TBPL1, TBX20, TCEA2, TCEAL9,
TCF12, TCFL5, TDH, TDRKH, TEFM, TENM3, TENT5B, TESK2, TEX2, TFAP4, TFRC, TGFB1I1, TGFB3, TGFBI, TGFBR3, THAP10, THAP9, THBS1, THEM4, THEM5, THTPA, THUMPD1, TIGD6, TIMM8A, TIPIN,
TJP3, TLCD2, TLCD3B, TLCD4, TLCD4-RWDD3, TLE2, TLE3, TLE5, TLK2, TM2D1, TM2D2, TMCC2, TMEM121B, TMEM143, TMEM145, TMEM147, TMEM179, TMEM18, TMEM184B, TMEM186, TMEM187, TMEM221, TMEM222, TMEM230, TMEM248,
TMEM255A, TMEM39A, TMEM39B, TMEM41A, TMEM51, TMEM63A, TMEM63B, TMEM79, TMEM87A, TMSB10, TMT1A, TMX2, TNFRSF11A, TNFRSF21, TNFRSF25, TNFRSF8, TNK2, TNNT1, TNNT2, TNPO1, TNPO2, TNRC6B, TNS1, TOMM34, TOMM40L,
TOP1, TOP3B, TOP6BL, TOR3A, TOX4, TP53BP2, TP53RK, TPD52, TRAF4, TRAJ7, TRAPPC11, TRDMT1, TRIB1, TRIM13, TRIM2, TRIM37, TRIM65, TRIM7, TRIP4, TRIP6, TRMT1, TRMT2A, TRMT6, TRRAP, TRUB1,
TRUB2, TSC2, TSC22D4, TSFM, TSHZ2, TSKU, TSNAX, TSNAX-DISC1, TSPAN15, TSPAN3, TSPAN9, TSPO, TSSK6, TTC21B, TTC23, TTC28, TTC4, TTC5, TTC7A, TTI2, TTLL12, TUBA1A, TUBA1C, TUBGCP4, TUT1,
TXLNB, TXLNG, TXNDC11, TXNRD1, TYW1, TYW1B, UACA, UBA52, UBALD2, UBAP2, UBC, UBE2A, UBE2D3, UBE2E1, UBE2G1, UBE2I, UBE2Q2, UBL7, UBQLN4, UFC1, ULK3, UNG, UNKL, UPF3B, UQCC2,
UQCRQ, URB2, URGCP, USF3, USP15, USP2, USP20, USP22, USP30, USP35, USP36, USP45, UTP23, UTP3, UVSSA, VAPA, VASP, VDAC3, VEZT, VGLL2, VILL, VMA12, VMP1, VPS25, VPS26B,
VPS50, VPS51, VPS9D1, VWA2, VWA7, WARS1, WBP4, WDR11, WDR13, WDR25, WDR26, WDR36, WDR37, WDR70, WDR76, WDR83, WDR83OS, WDR90, WDR93, WDSUB1, WDTC1, WIF1, WIPF2, WNT2B, WNT5A,
WRN, WWTR1, XKR6, XKR8, XKR9, XPO6, XPO7, XRCC6, XTBD1, XXYLT1, XYLB, YARS1, YBEY, YDJC, YPEL3, YPEL5, ZBED3, ZBTB22, ZBTB35, ZBTB38, ZBTB45, ZBTB49, ZBTB7C, ZBTB8A, ZC3H12A,
ZC3H14, ZC3H6, ZCCHC7, ZDBF2, ZDHHC1, ZDHHC17, ZEB2, ZFHX2, ZFP69, ZFPM1, ZFTA, ZFX, ZHX1, ZHX1-C8orf76, ZIC2, ZKSCAN2, ZNF165, ZNF217, ZNF267, ZNF276, ZNF28, ZNF280D, ZNF292, ZNF335, ZNF382,
ZNF391, ZNF394, ZNF404, ZNF408, ZNF417, ZNF420, ZNF426, ZNF433, ZNF44, ZNF442, ZNF500, ZNF506, ZNF524, ZNF526, ZNF527, ZNF544, ZNF555, ZNF561, ZNF562, ZNF563, ZNF567, ZNF577, ZNF580, ZNF581, ZNF589,
ZNF593, ZNF596, ZNF608, ZNF609, ZNF629, ZNF641, ZNF654, ZNF672, ZNF674, ZNF687, ZNF691, ZNF692, ZNF70, ZNF703, ZNF714, ZNF783, ZNF792, ZNF813, ZNF823, ZNF827, ZNF83, ZNF845, ZNF862, ZSCAN22, ZSCAN29,
ZSCAN30, ZSWIM2, ZSWIM6, ZSWIM8, ZSWIM9, ZZZ3

Transcription factor: ZFP69B (ZFP69 zinc finger protein B)
